Organism: Caenorhabditis elegans
Source: WormBase phenotype annotations

Genes whose perturbation gives this phenotype (2):
- cnb-1 (EF-hand domain-containing protein;Protein phosphatase 2B regulatory subunit cnb-1): (allele) WBPaper00033168
- tax-6 (Serine/threonine-protein phosphatase 2B catalytic subunit): (allele) WBPaper00033168

Phenotype: starvation suppressed pumping defective
Animals deprived of food do not exhibit a decrease in pumping rate similar to that observed for control animals.
Identifier: WBPhenotype:0001734
Parent terms: is a suppressed pharyngeal pumping defective
